Organism: Xenopus tropicalis
Source: Alliance of Genome Resources disease annotations
Evidence codes: IEA electronic annotation

Associated genes (1):
- bola3 (bolA family member 3): implicated via orthology, IEA based on BOLA3 (Hsa)

Disease: multiple mitochondrial dysfunctions syndrome 2
A multiple mitochondrial dysfunctions syndrome that is characterized by increased serum glycine and lactate, developmental regression in infancy, an encephalopathic disease course with seizures, spasticity, loss of head control, and abnormal movement, and has material basis in autosomal recessive inheritance of homozygous mutation in the bolA family member 3 gene on chromosome 2p13.
Identifier: DOID:0080134
Synonyms: BOLA3 deficiency; MMDS2; multiple mitochondrial dysfunctions syndrome 2 with hyperglycinemia
Parent terms: is a autosomal recessive disease; is a multiple mitochondrial dysfunctions syndrome; is a glycine encephalopathy
